MLH1 (Homo sapiens): relations recorded in curated interaction databases

MLH1 interacts with ABCC3 (IntAct/BioGRID) [PMID 20706999]; ABHD16A (IntAct/BioGRID) [PMID 20706999]; ACER3 (IntAct/BioGRID) [PMID 20706999]; ACO2 (IntAct) [PMID 20706999]; ACTG1 (IntAct/BioGRID) [PMID 20706999]; ACTG2 (IntAct/BioGRID) [PMID 20706999]; AGR2 (IntAct/BioGRID) [PMID 20706999]; AIFM1 (IntAct/BioGRID) [PMID 17148452, 20706999]; ALDOA (IntAct/BioGRID) [PMID 20706999]; ALDOB (IntAct/BioGRID) [PMID 24412244]; AMOT (BioGRID) [PMID 17148452, 33961781]; ANXA2 (IntAct/BioGRID) [PMID 20706999]; ANXA6 (IntAct/BioGRID) [PMID 20706999]; AP1B1 (IntAct/BioGRID) [PMID 32296183]; AP2B1 (IntAct/BioGRID/HPRD) [PMID 16189514, 25910212, 27107012, 32296183]; APEX1 (BioGRID) [PMID 28986522]; API5 (BioGRID) [PMID 26344197]; APOD (BioGRID) [PMID 33961781]; APP (BIND); APRT (IntAct/BioGRID) [PMID 20706999]; ARAF (IntAct/BioGRID) [PMID 20706999]; ASS1 (IntAct/BioGRID) [PMID 20706999]; ATAD3A (BioGRID) [PMID 17148452]; ATAD3B (BioGRID) [PMID 17148452]; ATF2 (BIND/BioGRID) [PMID 15546613, 21988832].
MLH1 interacts with ATM (BioGRID/HPRD) [PMID 10783165, 11877377]; ATP5F1A (BioGRID) [PMID 17148452]; AZGP1 (BioGRID) [PMID 33961781]; BAAT (IntAct/BioGRID) [PMID 24412244]; BARD1 (BioGRID) [PMID 16391231]; BLM (BIND/BioGRID/HPRD) [PMID 10783165, 11325959, 11470874, 11691925, 11877377, 12724401 and 3 more]; BRCA1 (IntAct/BioGRID/HPRD) [PMID 10783165, 11877377, 16786532, 17148452, 21240188, 25184681 and 2 more]; BRIP1 (IntAct/BioGRID) [PMID 16391231, 17148452, 17581638, 20173781, 20978114, 22792074 and 7 more]; BTBD2 (IntAct/BioGRID) [PMID 32296183]; C9orf152 (IntAct/BioGRID) [PMID 32296183]; CAB39L (IntAct/BioGRID) [PMID 20706999]; CAPN5 (IntAct/BioGRID) [PMID 20706999]; CAPZA2 (IntAct/BioGRID) [PMID 26496610]; CASP3 (IntAct/BioGRID/HPRD) [PMID 15087450, 25241761]; CBY2 (IntAct/BioGRID) [PMID 21516116, 25416956, 25910212, 27107012, 29892012, 31515488 and 1 more]; CCDC180 (IntAct/BioGRID) [PMID 24412244]; CCDC33 (IntAct/BioGRID) [PMID 25910212, 27229929, 32296183]; CCDC74B (IntAct/BioGRID) [PMID 32296183]; CCNF (BioGRID) [PMID 36114006]; CDCA7L (IntAct/BioGRID) [PMID 27229929, 32296183]; CDK9 (BioGRID) [PMID 27684187]; CDKL5 (IntAct/BioGRID) [PMID 21653829, 32296183]; CEBPA (BIND) [PMID 15588942]; CEBPD (BIND) [PMID 15588942]; CEBPE (BIND) [PMID 15588942].
MLH1 interacts with CEP126 (IntAct/BioGRID) [PMID 27229929]; CEP76 (IntAct/BioGRID) [PMID 27229929]; CKAP4 (IntAct/BioGRID) [PMID 20706999]; CKB (IntAct/BioGRID) [PMID 20706999]; CLIC1 (IntAct) [PMID 20706999]; COPA (IntAct) [PMID 20706999]; CREBBP (BIND) [PMID 15619633]; CSNK1A1 (BioGRID) [PMID 27684187]; CTSB (IntAct/BioGRID) [PMID 20706999]; CTSV (IntAct/BioGRID) [PMID 24412244]; CTTN (IntAct/BioGRID) [PMID 26496610]; CUL3 (BioGRID) [PMID 35563538]; CUTA (IntAct) [PMID 20706999]; CYLC2 (IntAct/BioGRID) [PMID 24412244]; DDX47 (IntAct/BioGRID) [PMID 20706999]; DES (IntAct/BioGRID) [PMID 20706999]; DNAJC1 (BioGRID) [PMID 30021884]; DNMT1 (BIND) [PMID 15688037]; DNMT3A (BIND) [PMID 15688037]; DNMT3B (BIND) [PMID 15688037]; DOCK7 (BioGRID) [PMID 17148452]; E2F1 (BIND) [PMID 10766737, 11799067, 12808131]; E2F2 (BIND) [PMID 10766737]; E2F3 (BIND) [PMID 10766737]; E2F4 (BIND) [PMID 10766737, 11799067, 15525513, 15782160].
MLH1 interacts with EEF1G (IntAct/BioGRID) [PMID 20706999]; EEF2 (IntAct/BioGRID) [PMID 20706999]; EIF2A (IntAct/BioGRID) [PMID 20706999]; ELMO2 (IntAct/BioGRID) [PMID 26496610]; ELOB (BioGRID) [PMID 31253590]; ELP3 (BIND) [PMID 15616580]; ELP6 (IntAct/BioGRID) [PMID 20706999]; ENG (IntAct/BioGRID) [PMID 31540324]; ENKD1 (IntAct/BioGRID) [PMID 32296183]; ESR1 (IntAct/BioGRID) [PMID 31527615]; EXO1 (BIND/IntAct/BioGRID/HPRD) [PMID 11427529, 11429708, 12414623, 12810663, 14676842, 17148452 and 4 more]; EXOC3 (IntAct/BioGRID) [PMID 20706999]; FAM228A (IntAct/BioGRID) [PMID 32296183]; FAM50B (IntAct/BioGRID) [PMID 32296183]; FAM83B (IntAct/BioGRID) [PMID 34591612]; FAM90A1 (IntAct/BioGRID) [PMID 32296183]; FAN1 (IntAct/BioGRID) [PMID 17148452, 20603015, 20603073, 25659891, 26496610, 27880917 and 4 more]; FANCD2 (BioGRID) [PMID 21865299, 34469738]; FANCI (BioGRID) [PMID 34469738]; FBXO32 (IntAct/BioGRID) [PMID 20706999]; FCGBP (IntAct/BioGRID) [PMID 20706999]; FKBP8 (IntAct/BioGRID) [PMID 26496610]; FLNB (IntAct/BioGRID) [PMID 20706999]; FLNC (IntAct) [PMID 20706999]; FLT3 (BioGRID) [PMID 35384245].
MLH1 interacts with FRAT2 (IntAct/BioGRID) [PMID 24412244]; FRMD6 (IntAct/BioGRID/HPRD) [PMID 16189514, 28514442, 29892012, 31515488, 32296183]; FSCN1 (IntAct) [PMID 20603015]; GABARAP (IntAct/BioGRID) [PMID 20706999]; GK (BioGRID) [PMID 28514442, 33961781]; GK2 (BioGRID) [PMID 33961781]; GSTP1 (IntAct/BioGRID) [PMID 20706999]; H2AX (BioGRID) [PMID 26095369]; H3-3A (BioGRID) [PMID 36089195]; H3-3B (BioGRID) [PMID 36089195]; H3-4 (BIND) [PMID 15619633, 16025112]; H3C1 (BioGRID) [PMID 36089195]; H3C10 (BioGRID) [PMID 36089195]; H3C11 (BioGRID) [PMID 36089195]; H3C12 (BioGRID) [PMID 36089195]; H3C2 (BioGRID) [PMID 36089195]; H3C3 (BioGRID) [PMID 36089195]; H3C4 (BioGRID) [PMID 36089195]; H3C6 (BioGRID) [PMID 36089195]; H3C7 (BioGRID) [PMID 36089195]; H3C8 (BioGRID) [PMID 36089195]; H4C1 (BIND) [PMID 15688037]; H4C11 (BIND) [PMID 15688037]; H4C12 (BIND) [PMID 15688037]; H4C13 (BIND) [PMID 15688037].
MLH1 interacts with H4C14 (BIND) [PMID 15688037]; H4C15 (BIND) [PMID 15688037]; H4C16 (BIND) [PMID 15688037]; H4C2 (BIND) [PMID 15688037]; H4C3 (BIND) [PMID 15688037]; H4C4 (BIND) [PMID 15688037]; H4C5 (BIND) [PMID 15688037]; H4C6 (BIND) [PMID 15688037]; H4C8 (BIND) [PMID 15688037]; H4C9 (BIND) [PMID 15688037]; HBB (BioGRID) [PMID 33961781]; HDAC1 (BIND) [PMID 15619633, 15688037]; HDAC2 (BIND) [PMID 15619633]; HDAC3 (BIND) [PMID 15619633]; HDAC4 (BIND) [PMID 15619633]; HDAC5 (BIND) [PMID 15619633]; HDAC6 (BioGRID) [PMID 24882211, 30770470]; HDLBP (IntAct/BioGRID) [PMID 26496610]; HES1 (BIND) [PMID 15546612]; HMGB1 (IntAct) [PMID 15014079]; HNF4A (BIND) [PMID 14988562]; HNRNPU (BioGRID) [PMID 30021884]; HNRNPUL1 (HPRD) [PMID 16189514]; HSD17B3 (IntAct) [PMID 20706999]; HSPA8 (IntAct/BioGRID) [PMID 25502805].
MLH1 interacts with IGKC (IntAct) [PMID 20706999]; IL20RA (IntAct) [PMID 20706999]; INO80 (IntAct/BioGRID) [PMID 26496610]; ISY1 (IntAct/BioGRID) [PMID 32296183]; JUN (BIND) [PMID 15546613]; KAT2B (BIND) [PMID 15616580]; KPNA2 (IntAct/BioGRID) [PMID 17148452, 25416956, 29892012, 31515488, 32296183]; KPNA5 (IntAct/BioGRID) [PMID 32296183]; KPNB1 (BioGRID) [PMID 17148452]; KPRP (IntAct/BioGRID) [PMID 32296183]; KRT25 (BIND) [PMID 15546612]; LEF1 (IntAct/BioGRID) [PMID 24412244]; LGALS4 (IntAct/BioGRID) [PMID 20706999]; LUC7L3 (IntAct/BioGRID) [PMID 32296183]; LY96 (IntAct/BioGRID) [PMID 27229929]; LYST (IntAct/BioGRID) [PMID 26496610]; MAGEA8 (IntAct/BioGRID) [PMID 25910212, 27229929, 32296183]; MAP2K6 (IntAct/BioGRID) [PMID 20706999]; MAPT (IntAct) [PMID 26269332]; MBD3L1 (IntAct/BioGRID) [PMID 32296183]; MBD4 (BIND/IntAct/BioGRID/HPRD) [PMID 10097147, 25358258, 31476572, 32296183]; MCM8 (BioGRID) [PMID 26300262, 33961781]; MCM9 (BioGRID) [PMID 26300262, 26870752, 33961781]; MECP2 (BIND) [PMID 14633992]; MLH3 (BIND/IntAct/BioGRID/HPRD) [PMID 10615123, 11292842, 24443562, 27229929, 32814343, 33961781].
MLH1 interacts with MMS19 (BioGRID) [PMID 22678362]; MORN3 (IntAct/BioGRID) [PMID 32296183]; MPG (IntAct/BioGRID) [PMID 32296183]; MRE11 (BioGRID/HPRD) [PMID 10783165, 11877377, 35831314]; MSH2 (IntAct/BioGRID/HPRD) [PMID 10748159, 10783165, 11877377, 11948175, 12799449, 25241761 and 3 more]; MSH3 (IntAct/BioGRID) [PMID 17148452, 25416956, 29892012, 31515488, 34469738]; MSH4 (BIND/BioGRID/HPRD) [PMID 10928988, 32814904]; MSH5 (BioGRID) [PMID 32814904]; MSH6 (BioGRID/HPRD) [PMID 10748159, 10783165, 11877377, 12799449, 30770470, 35831314]; MUC2 (IntAct/BioGRID) [PMID 20706999]; MUCL1 (BioGRID) [PMID 33961781]; MYC (BIND/BioGRID/HPRD) [PMID 12584560, 29467282]; MYL6 (IntAct/BioGRID) [PMID 20706999]; MYOG (IntAct/BioGRID) [PMID 25416956, 25910212, 29892012, 31515488, 32296183]; NAA40 (BioGRID) [PMID 33916271]; NANOS3 (IntAct/BioGRID) [PMID 32296183]; NANP (IntAct/BioGRID) [PMID 26496610]; NBN (BioGRID/HPRD) [PMID 10783165, 11877377, 17121922, 35831314]; NCF4 (IntAct) [PMID 20706999]; NDFIP2 (IntAct) [PMID 20706999]; NDRG1 (IntAct/BioGRID) [PMID 20706999]; NDUFB8 (BioGRID) [PMID 31536960]; NDUFS8 (IntAct) [PMID 20706999]; NELFA (IntAct/BioGRID) [PMID 32296183]; NFIX (IntAct/BioGRID) [PMID 32296183].
MLH1 interacts with NME4 (IntAct/BioGRID) [PMID 32296183]; NONO (IntAct) [PMID 20706999]; NT5C3B (IntAct/BioGRID) [PMID 20706999]; NTRK1 (BioGRID) [PMID 25921289]; ORC4 (IntAct/BioGRID) [PMID 21988832]; OVOL2 (BioGRID) [PMID 35896951]; PARP12 (IntAct/BioGRID) [PMID 20706999]; PARVA (IntAct/BioGRID) [PMID 20706999]; PCNA (BioGRID) [PMID 15225546, 16546997, 28439008, 32814904]; PER2 (IntAct/BioGRID) [PMID 32296183]; PIAS2 (BIND) [PMID 15580267]; PIK3C2A (BioGRID) [PMID 17148452]; PIP4K2B (IntAct/BioGRID) [PMID 32296183]; PLEKHA4 (BioGRID) [PMID 31091453]; PLPP2 (IntAct) [PMID 20706999]; PLXNA3 (IntAct/BioGRID) [PMID 26496610]; PMS1 (BIND/IntAct/BioGRID/HPRD) [PMID 10748159, 11292842, 17148452, 20004149, 25502805, 26496610 and 2 more]; PMS2 (BIND/IntAct/DIP/BioGRID/HPRD) [PMID 10037723, 10748159, 11292842, 11429708, 11793469, 12584560 and 25 more]; POLH (BioGRID) [PMID 19703417]; POLR2A (BIND) [PMID 15546612]; PPP1R13B (IntAct/BioGRID) [PMID 32296183]; PPP2CB (IntAct/BioGRID) [PMID 24412244]; PPP2R1A (BioGRID) [PMID 17148452]; PPP2R2A (BioGRID) [PMID 17148452]; PPP2R2B (BioGRID) [PMID 17148452].
MLH1 interacts with PPP2R2D (BioGRID) [PMID 17148452]; PPP3CB (BioGRID) [PMID 17148452]; PPP3CC (BioGRID) [PMID 17148452]; PRKAG1 (BioGRID) [PMID 31900314]; PRKDC (BioGRID) [PMID 17148452]; PRKN (BioGRID) [PMID 35256949]; PRR5L (IntAct/BioGRID) [PMID 32296183]; PSD3 (BioGRID) [PMID 17148452]; PSMA1 (IntAct/BioGRID) [PMID 25416956, 29892012, 31515488]; PSMD10 (BioGRID) [PMID 20706999]; PSMD6 (IntAct/BioGRID) [PMID 26496610]; PTGDS (IntAct/BioGRID) [PMID 20706999]; PTP4A2 (IntAct) [PMID 20706999]; PTPN3 (IntAct/BioGRID) [PMID 32296183]; PTPRH (IntAct/BioGRID) [PMID 20706999]; PYGB (BioGRID) [PMID 17148452]; RAD23B (IntAct/BioGRID) [PMID 20706999]; RAD50 (BioGRID/HPRD) [PMID 10783165, 11877377, 35831314]; RAD9A (HPRD) [PMID 18842633]; RADX (IntAct/BioGRID) [PMID 21516116, 25416956, 27229929, 31515488, 32296183]; RAPGEFL1 (IntAct/BioGRID) [PMID 20706999]; RBL2 (BIND) [PMID 15525513]; RBM48 (IntAct/BioGRID) [PMID 32296183]; RBPJ (BIND) [PMID 15546612]; REST (BIND) [PMID 15035981].
MLH1 interacts with RFC1 (BioGRID/HPRD) [PMID 10783165, 11877377]; RFC4 (BioGRID) [PMID 35831314]; RPA1 (BioGRID) [PMID 35831314]; RPA2 (BioGRID) [PMID 35831314]; RPA3 (BioGRID) [PMID 35831314]; RPS16 (IntAct) [PMID 20706999]; RPS2 (IntAct) [PMID 20706999]; RPS5 (IntAct) [PMID 20706999]; RRBP1 (IntAct) [PMID 20706999]; RSPH3 (IntAct/BioGRID) [PMID 32296183]; RUVBL1 (BioGRID) [PMID 17148452]; RUVBL2 (BioGRID) [PMID 17148452]; SDC3 (BioGRID) [PMID 20706999]; SEC61A1 (IntAct/BioGRID) [PMID 20706999]; SELENBP1 (IntAct/BioGRID) [PMID 20706999]; SERPINF1 (IntAct/BioGRID) [PMID 20706999]; SHPRH (BioGRID) [PMID 35784486]; SIGMAR1 (HPRD) [PMID 16189514]; SKIC8 (BioGRID) [PMID 17148452]; SLC25A1 (IntAct/BioGRID) [PMID 26496610]; SLC25A23 (IntAct) [PMID 20706999]; SMAD1 (IntAct/BioGRID) [PMID 24412244]; SMARCA4 (BIND) [PMID 15035981, 15616580]; SMARCA5 (BIND) [PMID 15616580]; SMARCAD1 (BioGRID) [PMID 31843968].
MLH1 interacts with SMARCC2 (BIND) [PMID 15035981]; SMC1A (BioGRID) [PMID 17148452]; SNW1 (IntAct/BioGRID) [PMID 20467437]; SP1 (BIND) [PMID 15619633]; SP3 (BIND) [PMID 15619633]; SPATA8 (IntAct/BioGRID) [PMID 32296183]; SPRTN (BioGRID) [PMID 23042605]; SPTAN1 (IntAct/BioGRID) [PMID 20706999, 26344197]; SPTBN2 (IntAct/BioGRID) [PMID 26344197, 34591612]; SQSTM1 (IntAct/BioGRID) [PMID 20706999]; STAP2 (IntAct/BioGRID) [PMID 20706999]; STX17 (IntAct/BioGRID) [PMID 24412244]; SUPT16H (BIND) [PMID 15546612]; SYF2 (IntAct/BioGRID) [PMID 32296183]; TAF1 (BIND) [PMID 12808131]; TAGLN (IntAct) [PMID 20706999]; TASOR2 (IntAct/BioGRID) [PMID 25910212, 32296183]; TDRD7 (IntAct/BioGRID) [PMID 24412244]; TERF2IP (BioGRID) [PMID 34079125]; TFAP2D (IntAct/BioGRID) [PMID 32296183]; TIPARP (BioGRID) [PMID 35439318]; TLE5 (IntAct/BioGRID) [PMID 27229929, 32296183]; TLK2 (IntAct) [PMID 33323470]; TMSB4X (IntAct/BioGRID) [PMID 17967441, 20706999]; TOLLIP (BioGRID) [PMID 33545068].
MLH1 interacts with TOP3A (BioGRID) [PMID 35831314]; TP73 (DIP) [PMID 18768816]; TPRG1L (IntAct) [PMID 20706999]; TRIM23 (IntAct/BioGRID) [PMID 20706999]; TRIM29 (IntAct/BioGRID) [PMID 16189514, 26095369]; TRIM66 (BioGRID) [PMID 31753913]; TRIM67 (BioGRID) [PMID 36215168]; TRMO (IntAct/BioGRID) [PMID 24412244]; TSGA13 (IntAct/BioGRID) [PMID 32296183]; TXN (BioGRID) [PMID 21988832]; TXN2 (IntAct/BioGRID) [PMID 20706999]; U2AF1 (IntAct/BioGRID) [PMID 32296183]; UBAP2L (BioGRID) [PMID 17148452]; UBC (BioGRID) [PMID 17148452]; UBOX5 (IntAct/BioGRID/HPRD) [PMID 16189514, 27229929, 29892012, 31515488, 32296183]; UBP1 (BioGRID) [PMID 33961781]; USP5 (BioGRID) [PMID 26344197]; VAMP3 (BioGRID) [PMID 33961781]; VAMP8 (IntAct/BioGRID) [PMID 20706999]; VPS51 (IntAct) [PMID 20706999]; XPA (IntAct/BioGRID) [PMID 24412244]; XRN1 (BioGRID) [PMID 17148452]; YLPM1 (BioGRID) [PMID 17148452]; ZBED1 (IntAct/BioGRID) [PMID 27229929]; ZC3H11A (IntAct/BioGRID) [PMID 16189514, 19060904, 27229929, 29892012, 31515488].
MLH1 interacts with ZER1 (IntAct/BioGRID) [PMID 20706999]; ZFP57 (IntAct/BioGRID) [PMID 32296183]; ZFP90 (IntAct/BioGRID) [PMID 32296183]; ZMAT5 (IntAct/BioGRID) [PMID 32296183]; ZNF177 (IntAct/BioGRID) [PMID 32296183]; ZNF212 (IntAct/BioGRID) [PMID 32296183]; ZNF224 (BioGRID) [PMID 26344197]; ZNF474 (IntAct/BioGRID) [PMID 32296183]; ZNF774 (IntAct/BioGRID) [PMID 32296183]; ZRANB1 (BioGRID) [PMID 35944360].
MLH1 is in a complex with ATM (CORUM) [PMID 10783165]; BACH1 (CORUM) [PMID 16391231]; BARD1 (CORUM) [PMID 16391231]; BLM (CORUM) [PMID 10783165, 12724401]; BRCA1 (CORUM) [PMID 10783165, 16391231]; EXO1 (CORUM) [PMID 11427529, 14676842]; FANCA (CORUM) [PMID 12724401]; FANCC (CORUM) [PMID 12724401]; FANCE (CORUM) [PMID 12724401]; FANCF (CORUM) [PMID 12724401]; FANCG (CORUM) [PMID 12724401]; FANCL (CORUM) [PMID 12724401]; MRE11 (CORUM) [PMID 10783165]; MSH2 (CORUM) [PMID 9469823, 10748159, 10783165, 11441019, 16204460]; MSH6 (CORUM) [PMID 10748159, 10783165, 11441019, 16204460, 16391231]; NBN (CORUM) [PMID 10783165]; PCNA (CORUM) [PMID 9469823, 14676842, 16204460, 16303135]; PMS1 (CORUM) [PMID 10748105, 10748159, 16303135]; PMS2 (CORUM) [PMID 7892206, 9469823, 10748105, 10748159, 11427529, 11441019 and 2 more]; RAD50 (CORUM) [PMID 10783165]; RFC1 (CORUM) [PMID 10783165]; RFC2 (CORUM) [PMID 10783165]; RFC4 (CORUM) [PMID 10783165]; RMI1 (CORUM) [PMID 12724401]; RPA1 (CORUM) [PMID 12724401].
MLH1 is in a complex with RPA2 (CORUM) [PMID 12724401]; RPA3 (CORUM) [PMID 12724401]; TOP3A (CORUM) [PMID 12724401]; TOPBP1 (CORUM) [PMID 16391231].